GO term: microtubule motor activity
Species: Macaca mulatta
Database: Gene Ontology annotations
Description: A motor activity that generates movement along a microtubule, driven by ATP hydrolysis.
Identifier: GO:0003777
Synonyms: ATP-dependent microtubule motor activity
Parent terms: is a cytoskeletal motor activity; is a polypeptide conformation or assembly isomerase activity; is a ATP-dependent activity
Child terms with annotated genes: minus-end-directed microtubule motor activity (12); plus-end-directed microtubule motor activity (15)
Aspect: molecular function
Evidence codes: IBA biological aspect of ancestor; IEA electronic annotation

Genes annotated directly: enables, IEA (18):
- CENPE (centromere protein E)
- DNAH5 (dynein axonemal heavy chain 5)
- DNAI2 (dynein axonemal intermediate chain 2)
- KIF11 (kinesin family member 11)
- KIF16B (kinesin family member 16B)
- KIF17 (kinesin family member 17)
- KIF18A (kinesin family member 18A)
- KIF18B (kinesin family member 18B)
- KIF1A (kinesin family member 1A)
- KIF1B (kinesin family member 1B)
- KIF1C (kinesin family member 1C)
- KIF26A (kinesin family member 26A)
- KIF26B (kinesin family member 26B)
- KIF5A (kinesin family member 5A)
- KIF5B (kinesin family member 5B)
- KIF5C (kinesin family member 5C)
- KIFC2 (kinesin family member C2)
- KIFC3 (kinesin family member C3)

Genes annotated directly: enables, IBA; IEA (14):
- KIF12 (kinesin family member 12)
- KIF14 (kinesin family member 14)
- KIF19 (kinesin family member 19)
- KIF20A (kinesin family member 20A)
- KIF21B (kinesin family member 21B)
- KIF25 (kinesin family member 25)
- KIF2B (kinesin family member 2B)
- KIF2C (kinesin family member 2C)
- KIF3C (kinesin family member 3C)
- KIF4B (kinesin family member 4B)
- KIF6 (kinesin family member 6)
- KIF7 (kinesin family member 7)
- KIF9 (kinesin family member 9)
- KIFC1 (kinesin family member C1)

Genes annotated directly: enables, IEA; IBA (14):
- KIF3B (kinesin family member 3B)
- KIF13B (kinesin family member 13B)
- KIF24 (kinesin family member 24)
- KIF2A (kinesin family member 2A)
- KIF13A (kinesin family member 13A)
- KIF3A (kinesin family member 3A)
- KIF27 (kinesin family member 27)
- KIF21A (kinesin family member 21A)
- KIF4A (kinesin family member 4A)
- KIF20B (kinesin family member 20B)
- KIF22 (kinesin family member 22)
- KIF15 (kinesin family member 15)
- STARD9 (StAR related lipid transfer domain containing 9)
- KIF23 (kinesin family member 23)

Further genes annotated to more specific terms (11):
- DYNC1H1 (dynein cytoplasmic 1 heavy chain 1)
- DNAH2 (dynein axonemal heavy chain 2)
- DNHD1 (dynein heavy chain domain 1)
- DYNC2H1 (dynein cytoplasmic 2 heavy chain 1)
- DNAH6 (dynein axonemal heavy chain 6)
- DNAH9 (dynein axonemal heavy chain 9)
- DNAH8 (dynein axonemal heavy chain 8)
- DNAH7 (dynein axonemal heavy chain 7)
- DNAH1 (dynein axonemal heavy chain 1)
- DNAH3 (dynein axonemal heavy chain 3)
- DNAH10 (dynein axonemal heavy chain 10)
